PRX
Homo sapiens, miEAA, NPInter mature

microRNAs (5):
hsa-miR-3150a-3p hsa-miR-326 hsa-miR-330-3p hsa-miR-4300 hsa-miR-920
